Organism: Homo sapiens
Source: ChEA3 tissue library, skin
Content: genes co-expressed with the factor in samples of this tissue

Co-expressed genes (299):
MEOX2 CREBZF KHDC4 RP11-15J10.8 AP000769.1 SOX5 RP11-467M13.3 RP11-42L13.3 BX004987.1 AC000374.1 MORC4 MYH13 MYSM1 SYTL5 RP11-601H16.1 FAM241A RP11-697E23.1 GOLGA2P11 DUXAP9 PPFIBP1 NBPF5P MYH4 OGT DMRTA1 RP11-299H22.3
SLC26A2 AC073091.2 ALK PES1P1 OR10D3 OR51B2 SUCLA2P2 NF1P6 FP325317.1 CCDC144BP SRSF1P1 COL19A1 RP13-492C18.2 CTD-2269E23.3 TPTE OR8B6P RP11-275A14.1 OR51I1 OR8G2P OR51B3P ATXN3L RP11-335E8.1 RP11-381O7.3 RBM39 OR8B9P
LUC7L3 GS1-600G8.4 DPY19L3 SLITRK5 ANKRD18A OR8G1 ANKRD30A OR8B2 EIF3FP1 RP11-574E24.3 RPP40P1 CCDC14 BAGE2 MYH1 OR8D1 OR8G3 PCDHA8 RPL32P14 PCDHA10 KYNU FTO OR52D1 SUCLG2P4 RP11-236F9.2 AC104389.31
OR51M1 SFT2D2 CLIP4 SLC5A3 RYR2 AKAP8P1 DNM3 TUBB8P1 OR8X1P AQP7 RP11-498E11.2 WDPCP ZNF780B PMPCAP1 RBM12B WI2-88277B6.1 OR51B8P OR8B10P GRIA2 RP11-419C19.1 AL121578.5 ACP6 OR8D2 TAF1 ZSWIM6
OR51B6 ZRANB2 RP11-460N11.2 OR51Q1 RP4-789D17.4 MOSMO MED15P1 SALL4P1 FAR2P1 AGMO SPICE1 PCDHA3 OPHN1 OR8B4 OR8B3 POTEI NOPCHAP1 ZFC3H1 MTAP OR8B8 FOXR2 PHACTR2P1 CTD-2269E23.2 OR51I2 FNBP4
PCDHA4 RP13-146A14.1 AQP7P1 RP11-536C10.10 SLC25A24P1 BIRC6 ORC4 PCDHA7 RP11-419C19.3 CCDC144NL ITPRID2 EYA4 AC009310.1 H2AP RP11-124L9.2 DCAF16 OR8C1P AL589743.1 POTEE ADAM22 FSIP2 POTEG ZNF800 OR51J1 SLC6A10P
PCDHA9 ITGA10 ARGLU1 EPHA3 RP11-702C7.1 MED15P7 CENPIP1 RCOR3 OR51A10P NFYAP1 GRAMD1B USP32P2 AACSP1 RPAP2 SCART1 MDM4 CNTNAP3B BMS1P22 MMP16 ITGA1 SHROOM4 BNIP3P4 WDR27 OR8B1P NPIPB9
ACTBL2 TMPRSS5 CHRM3 PCDHB16 ZNF355P PDZD9 MS4A13 RP11-378I6.3 POLR2J2 CYSLTR1 ZDHHC21 ABCC9 HERC2P8 OR8A2P HERC2P3 SCAND2P SORCS1 ARHGAP12 HERC2P5 ARID1B E2F6P3 RAC1P9 NPAS2 ATP9B GTF2IP13
RP11-378I6.2 AC136616.1 SHISA9 YTHDC2 AHSA2P PCDHA2 UGGT2 ODF2L SMG1P5 ART3 AL121578.7 NF1P8 RPL32P3 UBE2V1P12 TUFMP1 RP11-848G14.5 ERVW-1 FRK POU2F1 PNISR SPDYE16 FAR2P4 FRMD4A ASB3 OR51B5
SNX18P12 SREK1 ELMO1 ANKH LA16C-3G11.7 POTEH TFAP2B ZNF224 ALG13 KPNA5 WWTR1 OR51AB1P CTD-2134P3.2 PCDHA5 SLC24A3 NF1 LRIG2 DOCK4 RP11-1023L17.2 THADA OR8Q1P BLOC1S6 SRGAP2 AP005901.1 ITGB3
PHF2P2 ZNF431 AL356585.1 AL356585.2 INPP5F UHRF2 PARP15 TXNL1P1 EBF3 SPATA31C2 HP1BP3 DDX17 HLA-DQA1 FGF13 OR51K1P USP32P1 OR8B7P GOLGA8A RP11-728D14.6 MTHFD2L VN1R53P TBC1D4 OPRD1 RP11-1264N5.1 BMS1P13
KIAA1328 AC012512.1 VPS13C PARP8 ATAD2B CFAP54 TSHZ2 HERC2P4 HELB HERC2P2 AC002075.3 SH3TC2 ACTR3B ZNF736 DNM1 NAIP EPM2AIP1 GAMTP2 NBPF4 KMT2E ABCC6P1 POTEC VENTXP3 GRAMD4P2

Transcription factor: ZFPM2 (zinc finger protein, FOG family member 2)
